Cannabis Abuse
Homo sapiens, Harmonizome dataset DisGeNET Gene-Disease Associations

A substance abuse that involves the recurring use of cannabis despite negative consequences. (Human Disease Ontology, DOID_9505)

Link: https://www.disgenet.org/browser/0/1/0/C0006868
Set type: disease
Association: gene-disease associations curated from genetic association studies
Measurement: genetic association by data aggregation from genome-wide association and other genetic association studies

Genes (19):
ABCB1, AKT1, APOL2, CALM1, CALM2, CAMK2B, CAST, CHRNA3, CHRNA5, CHRNB3, CNR1, COMT, DRD4, EP300, FDFT1, FKBP5, GCC1, SCARB1, WASF2
